Pathway: Trifunctional Protein Deficiency
Species: Homo sapiens
Database: SMPDB, Enrichment Map gene sets
Identifier: SMP0000545

Genes (14):
- ACAA2 (acetyl-CoA acyltransferase 2)
- ACADL (acyl-CoA dehydrogenase long chain)
- ACADM (acyl-CoA dehydrogenase medium chain)
- ACADS (acyl-CoA dehydrogenase short chain)
- ACADSB (acyl-CoA dehydrogenase short/branched chain)
- ACADVL (acyl-CoA dehydrogenase very long chain)
- ACAT1 (acetyl-CoA acetyltransferase 1)
- ACSL1 (acyl-CoA synthetase long chain family member 1)
- CPT1A (carnitine palmitoyltransferase 1A)
- CPT2 (carnitine palmitoyltransferase 2)
- ECHS1 (enoyl-CoA hydratase, short chain 1)
- GCDH (glutaryl-CoA dehydrogenase)
- HADHA (hydroxyacyl-CoA dehydrogenase trifunctional multienzyme complex subunit alpha)
- HADHB (hydroxyacyl-CoA dehydrogenase trifunctional multienzyme complex subunit beta)
